Transcription factor: npp-13 (Nuclear pore protein)
Species: Caenorhabditis elegans
Database: TFLink, small- and large-scale evidence

Targets (38):
ajm-1 anmt-2 aqp-9 cct-8 chst-1 clec-126 cogc-3 col-185 col-72 cox-5A cox-6A dhs-8 egg-5 flp-23 gcy-33 gst-27 his-1 hrpl-1 hsp-60 lev-9 mom-1 mrpl-23 mrps-28 nas-10 nfm-1
nhr-255 pqn-71 rocf-1 rpl-15 rpl-3 rps-28 sec-15 spe-9 sre-23 srh-269 tim-1 twk-5 wrt-3
